Organism: Caenorhabditis elegans
Source: Alliance of Genome Resources curated wild-type expression

Genes expressed here (2):
- egl-18 (Putative transcription factor egl-18): (Nematoda Life Stage, in situ reporter) PMID:11532911
- elt-6 (Transcription factor elt-6): (Nematoda Life Stage, in situ reporter) PMID:11532911

Structure: ABalaapapa
embryonic cell
Identifier: WBbt:0005920
Parent terms: is a apoptotic cell; is a embryonic cell
